Organism: Homo sapiens
Source: TransmiR v3, literature

Activated microRNAs (3):
- hsa-mir-101: HFL1, Luciferase reporter assay; PMID 28726637
- hsa-mir-155: chondrocytes, ChIP, Luciferase reporter assay; PMID 37524226, 24362029
- hsa-mir-223: HEK-293T, ChIP; PMID 33821668

Repressed microRNAs (1):
- hsa-mir-196b: feedback loop; PMID 22298639

Transcription factor: ETS2 (ETS proto-oncogene 2, transcription factor)
